GO term: regulation of cellular respiration
Species: Sus scrofa
Database: Gene Ontology annotations
Description: Any process that modulates the frequency, rate or extent of cellular respiration, the enzymatic release of energy from organic compounds.
Identifier: GO:0043457
Parent terms: is a regulation of generation of precursor metabolites and energy
Regulates: regulates cellular respiration
Child terms with annotated genes: negative regulation of cellular respiration (5); positive regulation of cellular respiration (9); regulation of aerobic respiration (16)
Aspect: biological process
Evidence codes: IEA electronic annotation

Genes annotated directly (2):
- PNPT1 (polyribonucleotide nucleotidyltransferase 1): involved in, IEA
- STARD7 (StAR related lipid transfer domain containing 7): involved in, IEA

Further genes annotated to more specific terms (22):
- NOP53 (NOP53 ribosome biogenesis factor)
- NUPR1 (nuclear protein 1, transcriptional regulator)
- SHMT2 (serine hydroxymethyltransferase 2)
- A0A5G2R965
- TEFM (transcription elongation factor, mitochondrial)
- IL10RB (interleukin 10 receptor subunit beta)
- CBFA2T3 (CBFA2/RUNX1 partner transcriptional co-repressor 3)
- VCP (valosin containing protein)
- ETFRF1 (electron transfer flavoprotein regulatory factor 1)
- SIRT3 (sirtuin 3)
- RHOA (ras homolog family member A)
- IFNAR1 (interferon alpha and beta receptor subunit 1)
- TRAP1 (TNF receptor associated protein 1)
- ISCU (iron-sulfur cluster assembly enzyme)
- MLXIPL (MLX interacting protein like)
- ABCD1 (ATP binding cassette subfamily D member 1)
- SLC25A33 (solute carrier family 25 member 33)
- IFNLR1 (interferon lambda receptor 1)
- PINK1 (PTEN induced kinase 1)
- ACTN3 (actinin alpha 3)
- UQCC2 (ubiquinol-cytochrome c reductase complex assembly factor 2)
- PRELID1 (PRELI domain containing 1)
